Organism: Homo sapiens
Source: MSigDB 2026.2.Hs, Human Phenotype Ontology

Members (21):
BNC2, GPR101, GFRA1, ITGA8, ARID2, AGT, REN, MAN2B1, PBX1, PSMC3, AIP, UBA1, AGTR1, PAX2, HIBCH, PKHD1, ACE, CEP55, RAB3A, FGF20, NPHP3

Gene set: HP_FACIAL_SHAPE_DEFORMATION
Facial shape deformation
Exact source: HP:0011334
